GO term: interleukin-17 receptor activity
Species: Macaca mulatta
Database: Gene Ontology annotations
Description: Combining with any member of the interleukin-17 family of cytokines and transmitting the signal from one side of the membrane to the other to initiate a change in cell activity.
Identifier: GO:0030368
Synonyms: IL-17 receptor activity; IL-17R
Parent terms: is a cytokine receptor activity
Child terms with annotated genes: interleukin-27 receptor activity (2)
Aspect: molecular function
Evidence codes: IBA biological aspect of ancestor; IEA electronic annotation

Genes annotated directly (1):
- IL17RB (interleukin 17 receptor B): enables, IEA; IBA

Genes annotated directly: enables, IBA; IEA (6):
- A0A5F8AIA5
- IL17RE (interleukin 17 receptor E)
- IL17RC (interleukin 17 receptor C)
- IL17RD (interleukin 17 receptor D)
- IL17REL (interleukin 17 receptor E like)
- IL17RA (interleukin 17 receptor A)

Further genes annotated to more specific terms (2):
IL27RA, IL6ST
